positive regulation of osteoclast development
Homo sapiens, Gene Ontology annotations

Any process that activates or increases the frequency, rate or extent of osteoclast development.

Identifier: GO:2001206
Synonyms: positive regulation of osteoclast cell development
Parent terms: is a positive regulation of osteoclast differentiation; is a regulation of osteoclast development
Regulates: positively regulates osteoclast development
Aspect: biological process
Evidence codes: IEA electronic annotation; ISS sequence or structural similarity

Genes annotated directly (1):
- TYROBP (transmembrane immune signaling adaptor TYROBP): involved in, ISS; IEA
